Organism: Homo sapiens
Source: Enrichr library Tabula Sapiens
Set type: marker genes of a cell type
Resource: https://tabula-sapiens-portal.ds.czbiohub.org/

Genes (100):
ADCYAP1, AREG, B2M, BTG1, EEF1A1, EIF1, FAU, FTH1, FTL, GAPDH, H3-3A, H3-3B, HPGD, HSP90AB1, IL33R, LGALS3, MT-ATP6, MT-CO1, MT-CO2, MT-CO3, MT-CYB, MT-ND2, MT-ND3, MT-ND4, MT1X,
MT2A, MYL6, NACA, NFKBIA, PTMA, RACK1, RGS1, RGS2, RPL11, RPL12, RPL14, RPL15, RPL18, RPL18A, RPL19, RPL21, RPL22, RPL26, RPL28, RPL29, RPL3, RPL30, RPL32, RPL34, RPL35A,
RPL36, RPL37, RPL37A, RPL39, RPL41, RPL5, RPL6, RPL7A, RPL8, RPL9, RPLP1, RPLP2, RPS10, RPS13, RPS14, RPS15, RPS15A, RPS18, RPS19, RPS2, RPS21, RPS23, RPS24, RPS25, RPS26,
RPS27, RPS27A, RPS28, RPS29, RPS3, RPS3A, RPS4X, RPS5, RPS6, RPS7, RPS8, RPS9, S100A6, SERF2, SH3BGRL3, SOCS1, SRGN, TMSB10, TMSB4X, TPSAB1, TPT1, TSC22D3, VIM, ZFP36, ZFP36L2

Set: Skin-mast Cell
